Organism: Homo sapiens
Source: Harmonizome dataset GeneRIF Biological Term Annotations
Set type: biological term
Association: gene-biological term associations from literature-supported statements describing functions of genes
Measurement: association by literature curation

Genes (260):
ABCA3, ABCB1, ABCB11, ABCC1, ABCC8, ABCG2, ACE, ADA, ADIPOQ, ADM, ADRB3, AFP, AGER, AGT, AK1, ALDH7A1, ANGPT1, ANGPT2, ANXA1, ANXA2, APOC1, APOE, APOH, AQP4, ASS1,
B2M, BCS1L, BDNF, BPI, BTK, CA2, CACNB2, CALCA, CASP3, CAT, CCL17, CCL2, CCL22, CCL27, CCL3, CCL5, CCR5, CD14, CD3D, CD40LG, CD93, CDKL5, CFTR, CHIT1, CLC,
CNN1, COL18A1, COL1A1, COL4A1, COL7A1, COMT, CPS1, CPT1A, CRBN, CRP, CSPG4, CTF1, CUL3, CXCL10, CXCL12, CXCL8, CXCR4, CYP2D6, CYP2E1, DEFB1, DEFB4A, DGUOK, DRD1, DRD2, DRD4,
EDN1, ENG, ENO2, EPO, F10, F2, F5, F7, FABP3, FABP4, FADS1, FADS2, FANCD2, FAS, FASLG, FGF21, FGF23, FKBP5, FLG, FLT1, FOXP3, FTH1, FTO, FUT2, FZD4,
G6PC1, G6PD, GATA1, GCG, GDNF, GFRA1, GHR, GHRL, GJB2, GNAS, GRIN1, GSN, GSTP1, GSTT1, HAMP, HBG2, HFE, HIF1A, HLA-DQB1, HMBOX1, HMOX1, HNF4A, HSD11B2, HTR1A, ICAM1,
IFI27, IFNG, IGF1, IGF1R, IGF2, IGFBP2, IGFBP3, IL10, IL12A, IL13, IL15, IL18, IL18R1, IL18RAP, IL1B, IL1RN, IL4, IL4R, IL6, IL7, INHBA, INS, IRAK1, ITGAM, ITLN1,
KCNH2, KCNJ11, KCNQ1, KDR, KL, KMT2A, LCN2, LEP, LEPR, LGALS3, LTF, MAOA, MAPK14, MAPT, MASP2, MBL2, MEFV, MIF, MIR140, MMP3, MMP9, MPL, MTHFR, MTR, MTRR,
MUC2, MYCN, MYT1, NAGS, NAT2, NFKB1, NOS1, NOS2, NOS3, NPPA, NPPB, NPPC, NPSR1, NQO1, NR3C1, NR3C2, NTN1, NTRK2, NUCB2, OPRM1, OXTR, PAPPA, PGA5, PGC, PLA2G7,
PON1, PON2, PRF1, PRSS2, PTPRC, REN, RETN, RUNX3, RYR1, S100A12, S100B, SCGB1A1, SCN1A, SCN5A, SCNN1A, SCO2, SERPINA12, SFTPA1, SFTPA2, SFTPB, SFTPC, SFTPD, SHC1, SIRT1, SLC19A2,
SLC25A13, SLC2A1, SLC37A4, SLC38A2, SLC5A1, SLC6A4, SLC9A3, SLCO1B1, SNRPN, SOD1, SOD2, SOD3, SRD5A2, STAT1, TF, TFF3, TFRC, TGFB1, THPO, TLR2, TLR3, TLR4, TLR5, TLR6, TLR8,
TLR9, TNF, TNNT1, TNNT2, TTC7A, TYMS, UCP2, UGT1A1, VEGFA, VPS45

Set: infants
